# RAD51L3

Organism: Homo sapiens
Source: Enrichr library BioPlex 2017
Set type: proteins that physically interact with the named protein or belong to its complex
Resource: http://bioplex.hms.harvard.edu/

Genes (10):
ARL4C, BRIP1, CCL22, DKKL1, ICMT, MKS1, NDUFAF5, TOMM22, WDR19, XRCC2
